Organism: Drosophila melanogaster
Source: Gene Ontology annotations
Aspect: molecular function
Evidence codes: IDA direct assay; IEA electronic annotation; IMP mutant phenotype; NAS non-traceable author statement

Genes annotated directly (1):
- AMPKalpha: enables, IMP (has input ACC) PMID:12093363; IDA PMID:25826530; IDA (part of positive regulation of cell population proliferation; part of positive regulation of TORC1 signaling) PMID:36899949; IEA

Complexes and other annotated entities (1):
- AMPK complex: enables, NAS PMID:27729213

GO term: AMP-activated protein kinase activity
Catalysis of the reaction: ATP + a protein = ADP + a phosphoprotein. This reaction requires the presence of AMP.
Identifier: GO:0004679
Synonyms: 5'-AMP-activated protein kinase activity; protein kinase A activity
Parent terms: is a protein serine/threonine kinase activity
